microRNA set: cell communication by chemical coupling (GO:0010643)
Species: Rattus norvegicus
Database: miEAA, GO Annotations indirect mature

microRNAs (1):
rno-miR-1-3p
